# keratoconjunctivitis sicca

Organism: Homo sapiens
Source: Harmonizome dataset HPO Gene-Disease Associations
Set type: phenotype
Association: gene-phenotype associations by mapping disease genes to disease phenotypes
Measurement: association by data aggregation

Genes (13):
LBR MEFV GJB2 IL10 NOD2 IL12RB2 TNXB HLA-B DRD5 C4A TLR4 IL23R STAT4

Link: http://compbio.charite.de/hpoweb/showterm?id=HP:0001097
